Organism: Macaca mulatta
Source: Gene Ontology annotations
Aspect: biological process
Evidence codes: IEA electronic annotation

Genes annotated directly (2):
- PTH (parathyroid hormone): involved in, IEA
- PTH1R (parathyroid hormone 1 receptor): involved in, IEA

GO term: renal phosphate excretion
The elimination of phosphate ions from peritubular capillaries (or surrounding hemolymph in invertebrates) into the renal tubules to be incorporated subsequently into the urine.
Identifier: GO:0044722
Synonyms: renal phosphate ion excretion
Parent terms: is a renal tubular secretion
